Compounds and their targets, DGIdb
Organism: Homo sapiens

BAY-1075553: FOLH1 (TTD)
APVO-414: FOLH1 (TTD)
CAR-T cells targeting PSMA: FOLH1 (TTD)
MT-112: FOLH1 (TTD)
GPI-16072: FOLH1 (TTD)
Iofolastat I-124: FOLH1 (TTD)
ATL101: FOLH1 (TTD)
IRX-4: FOLH1 (TTD)
Autologous T-cell therapy: FOLH1 (TTD); CD3E (TTD); CD3G (TTD)
DCVAX-PROSTATE: FOLH1 (TdgClinicalTrial)
CAPROMAB PENDETIDE: FOLH1 (antibody; GuideToPharmacology)
J591 177LU: FOLH1 (binder; ChEMBL)
HUJ591 111IN: FOLH1 (binder; ChEMBL)
HUJ591 177LU: FOLH1 (binder; ChEMBL)
YTTRIUM Y 90 CAPROMAB PENDETIDE: FOLH1 (binder; ChEMBL)
CYT-500 177LU: FOLH1 (binder; ChEMBL)
LUTETIUM LU 177 VIPIVOTIDE TETRAXETAN: FOLH1 (binder; ChEMBL, PharmGKB)
MLN-2704: FOLH1 (binder; ChEMBL, TTD)
VIPIVOTIDE TETRAXETAN: FOLH1 (inhibitor; GuideToPharmacology)
COMPOUND 8D [PMID: 15027864]: FOLH1 (inhibitor; GuideToPharmacology)
MDX-070: FOLH1 (other/unknown; ChEMBL)
EPOFOLATE: FOLR1 (TALC, TTD)
EC20: FOLR1 (TTD)
TETRAHYDROFOLIC ACID: FOLR1 (TTD)
FOLATE RECEPTOR-TARGETED VINCA ALKALOID EC0489: FOLR1 (TTD)
MK-8109: FOLR1 (TTD)
FolateImmune: FOLR1 (TTD)
MIRVETUXIMAB: FOLR1 (binder; ChEMBL)
FARLETUZUMAB: FOLR1 (inhibitor; ChEMBL, TTD, TdgClinicalTrial)
PROTEIN KINASE A INHIBITOR: FOS (NCI)
RECOMBINANT INTERFERON BETA: FOS (NCI); NTF3 (NCI)
SYRINGARESINOL: FOXO3 (DTC)
PENICILLIN G POTASSIUM: FPR1 (DTC); SLC22A8 (DTC); HLA-B (PharmGKB)
REBAMIPIDE: FPR1 (TTD); FGF2 (NCI); MAPK1 (NCI)
AG-14: FPR1 (agonist; DTC, GuideToPharmacology)
AG-11/03: FPR1 (agonist; GuideToPharmacology)
FMET-MET-TRP-LEU-LEU: FPR1 (agonist; GuideToPharmacology)
T20(DP178): FPR1 (agonist; GuideToPharmacology)
FMET-ILE-PHE-LEU: FPR1 (agonist; GuideToPharmacology)
[3H]FMET-LEU-PHE: FPR1 (agonist; GuideToPharmacology)
